Organism: Mus musculus
Source: MSigDB 2026.2.Mm, Mammalian Phenotype Ontology

Members (15):
- Immp2l (IMP2 inner mitochondrial membrane peptidase-like (S. cerevisiae))
- Lcp2 (lymphocyte cytosolic protein 2)
- Cd8a (CD8 subunit alpha)
- Cd74 (CD74 antigen (invariant polypeptide of major histocompatibility complex, class II antigen-associated))
- Themis (thymocyte selection associated)
- Tox (thymocyte selection-associated high mobility group box)
- Itk (IL2 inducible T cell kinase)
- Zap70 (zeta-chain (TCR) associated protein kinase)
- H2-DMa (histocompatibility 2, class II, locus DMa)
- Ptpn2 (protein tyrosine phosphatase, non-receptor type 2)
- Prkcq (protein kinase C, theta)
- Rasgrp1 (RAS guanyl releasing protein 1)
- Ptprc (protein tyrosine phosphatase receptor type C)
- Vav1 (vav guanine nucleotide exchange factor 1)
- Elk4 (ETS transcription factor ELK4)

Gene list: MP_ABNORMAL_POSITIVE_T_CELL_SELECTION
any anomaly in the process of sparing immature T cells which react with self-MHC protein complexes with low affinity levels from apoptotic death
Exact source: MP:0004919
